Organism: Homo sapiens
Source: Harmonizome dataset GO Biological Process Annotations 2023
Set type: biological process
Association: gene-biological process associations from curated gene annotations
Measurement: association by literature curation

Genes (9):
- BLOC1S6 (biogenesis of lysosomal organelles complex 1 subunit 6)
- RAB32 (RAB32, member RAS oncogene family)
- BLOC1S3 (biogenesis of lysosomal organelles complex 1 subunit 3)
- AP3D1 (adaptor related protein complex 3 subunit delta 1)
- AP1G1 (adaptor related protein complex 1 subunit gamma 1)
- RAB38 (RAB38, member RAS oncogene family)
- BLOC1S5 (biogenesis of lysosomal organelles complex 1 subunit 5)
- AP1M1 (adaptor related protein complex 1 subunit mu 1)
- CD63 (CD63 molecule)

Gene list: endosome to melanosome transport
The directed movement of substances from endosomes to the melanosome, a specialised lysosome-related organelle. (Gene Ontology, GO_0035646)
Link: http://amigo.geneontology.org/amigo/term/GO_0035646
